Organism: Gallus gallus
Source: Gene Ontology annotations
Aspect: biological process
Further genes annotated only to more specific terms: 967
Evidence codes: IBA biological aspect of ancestor; IEA electronic annotation; ISS sequence or structural similarity

Genes annotated directly (3):
- GAS6 (growth arrest specific 6): involved in, IBA; IEA
- PECAM1 (platelet and endothelial cell adhesion molecule 1): involved in, IBA; IEA
- TSPAN12 (tetraspanin 12): involved in, ISS

Genes annotated directly: involved in, IEA (110):
- A0A8V0XTP1
- ADGRD2 (adhesion G protein-coupled receptor D2)
- PIK3CD (phosphatidylinositol-4,5-bisphosphate 3-kinase catalytic subunit delta)
- CD36 (CD36 molecule)
- VAV3 (vav 3 guanine nucleotide exchange factor)
- TSHR (thyroid stimulating hormone receptor)
- FZD7 (frizzled class receptor 7)
- A0A8V0XQT2
- VIPR1 (vasoactive intestinal peptide receptor 1)
- ADGRB2 (adhesion G protein-coupled receptor B2)
- FZD8 (frizzled class receptor 8)
- TGFA (transforming growth factor alpha)
- SCTR (secretin receptor)
- MIF (macrophage migration inhibitory factor)
- CHIR6B1 (cluster homolog of immunoglobulin like receptor 6B 1)
- A0A8V0XND3
- CHIR3B7 (cluster homolog of immunoglobulin like receptor 3B 7)
- MLKL (mixed lineage kinase domain like pseudokinase)
- FCER1G (Fc fragment of IgE receptor Ig)
- PTH1R (parathyroid hormone 1 receptor)
- ERBB4 (erb-b2 receptor tyrosine kinase 4)
- LOC771308 (growth hormone releasing hormone receptor)
- LOC772096 (glucagon receptor-like)
- CHIR3B8 (cluster homolog of immunoglobulin like receptor 3B 8)
- A0A8V0XVX2
- CHIR6A8 (cluster homolog of immunoglobulin like receptor 6A 8)
- NTRK1 (neurotrophic receptor tyrosine kinase 1)
- FZD5 (frizzled class receptor 5)
- A0A8V0XNV4
- FLT3 (fms related tyrosine kinase 3)
- GHRHR (growth hormone releasing hormone receptor)
- A0A8V0XHN4
- A0A8V0XMW1
- CBLB (Cbl proto-oncogene B)
- ADGRG7 (adhesion G protein-coupled receptor G7)
- EDN3 (endothelin 3)
- GHRHR-LR (growth hormone releasing hormone receptor)
- AGTR2 (angiotensin II receptor type 2)
- ADGRD1 (adhesion G protein-coupled receptor D1)
- ADGRF5 (adhesion G protein-coupled receptor F5)
- KHDRBS1 (KH RNA binding domain containing, signal transduction associated 1)
- ADGRL4 (adhesion G protein-coupled receptor L4)
- FZD1 (frizzled class receptor 1)
- GLP2R (glucagon-like peptide 2 receptor)
- LOC107051449 (beta-arrestin-1)
- CELSR2 (cadherin EGF LAG seven-pass G-type receptor 2)
- CALCRL (calcitonin receptor like receptor)
- CELSR3 (cadherin EGF LAG seven-pass G-type receptor 3)
- GIPR (gastric inhibitory polypeptide receptor)
- FZD10 (frizzled class receptor 10)
- ADGRG1 (adhesion G protein-coupled receptor G1)
- A0A8V0XYT9
- STAT5A (signal transducer and activator of transcription 5A)
- ADGRB3 (adhesion G protein-coupled receptor B3)
- CDH5 (cadherin 5)
- SMO (smoothened, frizzled class receptor)
- FZD4 (frizzled class receptor 4)
- A0A8V0XRZ0
- ADGRG2 (adhesion G protein-coupled receptor G2)
- CHIR6A5 (cluster homolog of immunoglobulin like receptor 6A 5)
- TFRC (transferrin receptor)
- A0A8V0Z118
- ADGRV1 (adhesion G protein-coupled receptor V1)
- LOC428277
- PTK2B (protein tyrosine kinase 2 beta)
- A0A8V0XSB1
- CD79B (CD79b molecule)
- TRPA1 (transient receptor potential cation channel subfamily A member 1)
- FZD2 (frizzled class receptor 2)
- A0A8V0X6M9
- ADGRL3 (adhesion G protein-coupled receptor L3)
- CHIR2A13 (cluster homolog of immunoglobulin like receptor 2A 13)
- ADCYAP1R1 (ADCYAP receptor type I)
- ADGRG3 (adhesion G protein-coupled receptor G3)
- FZD6 (frizzled class receptor 6)
- ADGRG6 (adhesion G protein-coupled receptor G6)
- ADGRL2 (adhesion G protein-coupled receptor L2)
- A0A8V0Z8G0
- FZD9 (frizzled class receptor 9)
- A0A8V0XW37
- PKD1 (polycystin 1, transient receptor potential channel interacting)
- APPL2 (adaptor protein, phosphotyrosine interacting with PH domain and leucine zipper 2)
- CHIR3B10 (cluster homolog of immunoglobulin like receptor 3B 10)
- MAP2K4 (mitogen-activated protein kinase kinase 4)
- CBL (Cbl proto-oncogene)
- ADGRF4 (adhesion G protein-coupled receptor F4)
- CHIR3B5 (cluster homolog of immunoglobulin like receptor 3B 5)
- COL4A3 (collagen type IV alpha 3 chain)
- FZD3 (frizzled class receptor 3)
- GCGR (glucagon receptor)
- A0A8V0X714
- CALCR (calcitonin receptor)
- A0A8V0XGL5
- A0A8V0XJJ2
- ADGRG5 (adhesion G protein-coupled receptor G5)
- CRHR1 (corticotropin releasing hormone receptor 1)
- A0A8V0XM12
- CD247 (CD247 molecule)
- SPG21 (spastic paraplegia 21 (autosomal recessive, Mast syndrome))
- EPGN (epithelial mitogen)
- A0A8V0XQP1
- NUP62CL (nucleoporin 62 C-terminal like)
- A0A8V0X546
- A0A8V0XNQ8
- CRHR2 (corticotropin releasing hormone receptor 2)
- ITGB8 (integrin subunit beta 8)
- PLXNA4 (plexin A4)
- VIPR2 (vasoactive intestinal peptide receptor 2)
- TEK (TEK receptor tyrosine kinase)
- PDGFRB (platelet derived growth factor receptor beta)

Genes annotated directly: involved in, IBA (19):
A0A8V0ZRN8, A0A8V0ZX00, CD40LG, FCRL4, IL1R1, IL1R2, IL1RAPL2, IL1RL2, LAG3, LOC101748032, MAPK3, MILR1, P2RX7, PRL, SIGIRR, TNFSF10, TNFSF11, TRAF4, TRAF5

Genes annotated directly: involved in, IEA; IBA (5):
ADGRA1, ADGRA2, ADGRA3, CD3D, CD3E

GO term: cell surface receptor signaling pathway
The series of molecular signals initiated by an extracellular ligand binding to a receptor located on the cell surface. The pathway ends with regulation of a downstream cellular process, e.g. transcription.
Identifier: GO:0007166
Synonyms: cell surface receptor linked signal transduction; cell surface receptor linked signaling pathway; cell surface receptor linked signalling pathway
Parent terms: is a signal transduction
Child terms with annotated genes: immune response-regulating cell surface receptor signaling pathway (158); enzyme-linked receptor protein signaling pathway (363); glutamate receptor signaling pathway (29); Notch signaling pathway (39); smoothened signaling pathway (39); integrin-mediated signaling pathway (49); Toll signaling pathway (3); Wnt signaling pathway (91); cytokine-mediated signaling pathway (207); CD40 signaling pathway (7); lipopolysaccharide-mediated signaling pathway (9); positive regulation of integrin activation by cell surface receptor linked signal transduction (1); Roundabout signaling pathway (4); purinergic nucleotide receptor signaling pathway (25); Fas signaling pathway (3); netrin-activated signaling pathway (6); reelin-mediated signaling pathway (4); apolipoprotein A-I-mediated signaling pathway (4); collagen-activated signaling pathway (7); neurotrophin signaling pathway (9); neuropilin signaling pathway (3); semaphorin-plexin signaling pathway (37); extrinsic apoptotic signaling pathway (35); cell surface receptor signaling pathway via STAT (30); chemical synaptic transmission, postsynaptic (36); Norrin signaling pathway (3); CD27 signaling pathway (3)
